positive regulation of neuromuscular junction development
Rattus norvegicus, Gene Ontology annotations

Any process that activates or increases the frequency, rate or extent of neuromuscular junction development.

Identifier: GO:1904398
Synonyms: positive regulation of neuromuscular junction organization; up regulation of neuromuscular junction development; up regulation of neuromuscular junction organization; up-regulation of neuromuscular junction development; up-regulation of neuromuscular junction organization; upregulation of neuromuscular junction development
Parent terms: is a positive regulation of cellular component organization; is a regulation of neuromuscular junction development
Regulates: positively regulates neuromuscular junction development
Child terms with annotated genes: positive regulation of synaptic assembly at neuromuscular junction (3)
Aspect: biological process
Evidence codes: ISO sequence orthology; ISS sequence or structural similarity

Genes annotated directly (2):
- Dctn1 (dynactin subunit 1): involved in, ISO
- Slc18a3 (solute carrier family 18 member A3): involved in, ISS; ISO

Further genes annotated to more specific terms (3):
- Agrn (agrin)
- Gsk3b (glycogen synthase kinase 3 beta)
- Musk (muscle associated receptor tyrosine kinase)
